Embryo_Heim07_40genes_PValueRank
Homo sapiens, GeneSigDB

Table S6. Genes differentially expressed with RA in RIP140 siRNA cells ranked by p-value. Genes represent same comparisons as in Table 1 but are ranked by p-value for those genes with differential fold-change greater than 1.40

Tissue: Embryo
Study organism: Human
Platform: affy_U133Plus2
Source paper: PMID 17880687, TableS61

Genes (34):
INHBB HOXA5 SCN4B TCHP NODAL KIF21B FNTB PTGR3 PPFIBP2 ANKRD6 CPLX2 L1TD1 MTX3 SPRY4 FOXP1 B3GALT5 TERF1 TNFRSF8 TNFAIP8 TSHZ1 ASNS CALML4 GPC6 HOXB5 MTAP
SERINC5 CARD10 DLK1 HAS3 TAF9 VSNL1 PDGFA LRRC4 LEF1
